# PMC11048169__F1

Organism: Homo sapiens
Source: Harmonizome dataset PFOCR Pathway Figure Associations 2024
Set type: pathway
Association: protein-pathway associations extracted from figures in published literature
Measurement: association by literature curation

Main signaling pathways within cancer cells (Pathway Figure Optical Character Recognition, )

Genes (23):
ATG13 ATM ATR BAX BCL2 CDK4 CDK6 EGFR ERBB3 ERBB4 FOS FOXO1 GRB2 INPP4B JUN MAP2 MAP2K4 MAP3K1 MCL1 MDM2 MYC PTEN TSC2

Study: PMC11048169
Link: https://pfocr.wikipathways.org/figures/PMC11048169__F1.html
